Resistance iModulon
Escherichia coli K-12 MG1655, iModulonDB, dataset modulome

Function: Multidrug resistance; stress response to harmful compounds/antibiotics
Category: Envelope Stress
Method: independent component analysis of an RNA expression compendium
Expression variance explained: 0.38%

Member genes:
- rpsT (b0023): 30S ribosomal subunit protein S20 [Translation, ribosomal structure and biogenesis]
- ykgL (b0295): uncharacterized protein YkgL
- hupB (b0440): DNA-binding protein HU-beta [Replication, recombination and repair]
- cspE (b0623): transcription antiterminator and regulator of RNA stability [Transcription]
- tatE (b0627): twin arginine protein translocation system - TatE protein [Intracellular trafficking, secretion, and vesicular transport]
- ybfA (b0699): DUF2517 domain-containing protein YbfA [Function unknown]
- acrZ (b0762): multidrug efflux pump accessory protein AcrZ [Intracellular trafficking, secretion, and vesicular transport]
- ycaR (b0917): UPF0434 family protein YcaR [Function unknown]
- rmf (b0953): ribosome modulation factor [Translation, ribosomal structure and biogenesis]
- bssS (b1060): regulator of biofilm formation [Function unknown]
- ymfH (b1142): e14 prophage; protein YmfH
- yciG (b1259): protein YciG
- mokB (b1420): putative regulatory protein MokB
- sra (b1480): 30S ribosomal subunit protein S22 [Translation, ribosomal structure and biogenesis]
- gnsB (b1550): Qin prophage; protein GnsB [Function unknown]
- fumD (b1675): fumarase D [Function unknown]
- lpp (b1677): murein lipoprotein [Cell wall/membrane/envelope biogenesis]
- yobF (b1824): DUF2527 domain-containing protein YobF [Function unknown]
- mgrB (b1826): PhoQ kinase inhibitor [Function unknown]
- yebV (b1836): protein YebV [Function unknown]
- yecF (b1915): DUF2594 domain-containing protein YecF [Function unknown]
- dsrB (b1952): protein DsrB [Function unknown]
- yfcZ (b2343): DUF406 domain-containing protein YfcZ [Function unknown]
- yfgG (b2504): protein YfgG [Function unknown]
- yqaE (b2666): Pmp3 family protein [Function unknown]
- ygdR (b2833): DUF903 domain-containing lipoprotein YgdR [Function unknown]
- glgS (b3049): surface composition regulator [Function unknown]
- yhaL (b3107): uncharacterized protein YhaL
- yhdU (b3263): DUF2556 domain-containing protein YhdU [Function unknown]
- yhfL (b3369): DUF4223 domain-containing lipoprotein YhfL [Function unknown]
- rpmH (b3703): 50S ribosomal subunit protein L34 [Translation, ribosomal structure and biogenesis]
- maoP (b3764): macrodomain Ori protein [Function unknown]
- rhoL (b3782): rho operon leader peptide
- zapB (b3928): cell division factor ZapB [Cell cycle control, cell division, chromosome partitioning]
- rpmE (b3936): 50S ribosomal subunit protein L31 [Translation, ribosomal structure and biogenesis]
- pgi (b4025): glucose-6-phosphate isomerase [Nucleotide transport and metabolism]
- yjbJ (b4045): putative stress response protein [Function unknown]
- ytfK (b4217): DUF1107 domain-containing protein YtfK [Function unknown]
- pyrL (b4246): pyrBI operon leader peptide [Nucleotide transport and metabolism]
- blr (b4409): beta-lactam resistance protein
- ecnB (b4411): bacteriolytic entericidin B lipoprotein [Function unknown]
- ldrA (b4419): small toxic polypeptide LdrA [Function unknown]
- hokB (b4428): toxin HokB [Function unknown]
- ldrD (b4453): small toxic polypeptide LdrD [Function unknown]
- torI (b4501): CPS-53 (KpLE1) prophage; prophage CPS-53 recombination directionality factor and response regulator inhibitor [Transcription]
- gnsA (b4517): putative phosphatidylethanolamine synthesis regulator GnsA [Function unknown]
- yniD (b4535): uncharacterized protein YniD
- yohO (b4542): UPF0387 family protein YohO
- yciY (b4595): uncharacterized protein YciY
- sgrT (b4662): putative inhibitor of the PtsG glucose transporter [Energy production and conversion]
- yshB (b4686): uncharacterized protein YshB
- ykgS (b4688): CP4-6 prophage; protein YkgS [Function unknown]
- mntS (b4705): small protein MntS
- ynaM (b4744): Rac prophage; protein YnaM
